epidermal appendage tumor
Xenopus tropicalis, Alliance of Genome Resources disease annotations

Identifier: DOID:2433
Synonyms: neoplasm of skin with adnexal differentiation; neoplasm of the skin appendage; skin appendage tumour
Parent terms: is a skin benign neoplasm
Evidence codes: IEA electronic annotation

Associated genes (1):
- tmem207 (transmembrane protein 207): implicated via orthology, IEA based on Tmem207 (Mmu)
